Organism: Gallus gallus
Source: Gene Ontology annotations
Aspect: biological process
Evidence codes: IEA electronic annotation

Genes annotated directly (1):
- ALDH2 (aldehyde dehydrogenase 2 family member): involved in, IEA

GO term: ethanol catabolic process
The chemical reactions and pathways resulting in the breakdown of ethanol, CH3-CH2-OH, a colorless, water-miscible, flammable liquid produced by alcoholic fermentation.
Identifier: GO:0006068
Synonyms: ethanol breakdown; ethanol catabolism; ethanol degradation
Parent terms: is a ethanol metabolic process; is a primary alcohol catabolic process
